Set: cell corpse degradation variant WBPhenotype:0010004
Species: Caenorhabditis elegans
Database: WormEnrichr library RNAi Phenotypes WormBase 2018
Set type: genes associated with a phenotype

Genes (43):
- his-44 (Histone H2B 1)
- his-5 (Histone H4)
- cdl-1 (Histone RNA hairpin-binding protein)
- his-12 (Histone H2A)
- his-65 (Histone H2A)
- his-68 (Histone H2A)
- his-45 (Histone H3)
- his-47 (Histone H2A)
- his-15 (Histone H2B 1)
- his-52 (Histone H2B 2)
- his-59 (Histone H3)
- his-16 (Histone H2A)
- his-38 (Histone H4)
- his-20 (Histone H2B 2)
- his-50 (Histone H4)
- his-18 (Histone H4)
- his-34 (Histone H2B 1)
- his-57 (Histone H2A)
- his-25 (Histone H3)
- unc-108 (Ras-related protein Rab-2)
- his-46 (Histone H4)
- his-49 (Histone H3)
- his-33 (Histone H2A)
- his-54 (Histone H2B 2)
- his-61 (Histone H2A)
- his-64 (Histone H4)
- dyn-1 (Dynamin)
- his-60 (Histone H4)
- his-56 (Histone H4)
- his-30 (Histone H2A)
- his-28 (Histone H4)
- his-27 (Histone H3)
- his-42 (Histone H3)
- his-13 (Histone H3)
- his-32 (Histone H3)
- his-9 (Histone H3)
- his-22 (Histone H2B 2)
- his-43 (Histone H2A)
- his-40 (Histone H3)
- his-26 (Histone H4)
- his-29 (Histone H2B 1)
- his-4 (Histone H2B 2)
- his-11 (Histone H2B 1)
